Disease: SCN5A-related cardiac rhythm disorder
Species: Homo sapiens
Database: GenCC gene-disease validity submissions
Identifier: MONDO:1010181

Genes (1):
- SCN5A (sodium voltage-gated channel alpha subunit 5): definitive (autosomal dominant, ClinGen) PMID:10590249 PMID:12051963
